GO term: extracellularly glycine-gated chloride channel activity
Species: Rattus norvegicus
Database: Gene Ontology annotations
Description: Enables the transmembrane transfer of a chloride ion by a channel that opens when glycine is bound by the channel complex or one of its constituent parts on the extracellular side of the plasma membrane.
Identifier: GO:0016934
Synonyms: extracellular-glycine-gated chloride channel activity
Parent terms: is a inhibitory extracellular ligand-gated monoatomic ion channel activity; is a chloride channel activity; is a extracellularly glycine-gated ion channel activity; is a ligand-gated monoatomic anion channel activity
Aspect: molecular function
Evidence codes: IBA biological aspect of ancestor; IDA direct assay; IEA electronic annotation; ISO sequence orthology; ISS sequence or structural similarity; TAS traceable author statement

Genes annotated directly (5):
- Glra2 (glycine receptor, alpha 2): contributes to, IBA | enables, TAS PMID:1645300; IEA; ISO
- Glra1 (glycine receptor, alpha 1): enables, IDA PMID:12223345; IEA; ISO; ISS PMID:2155780
- Glra4 (glycine receptor alpha 4): contributes to, IBA | enables, IEA; ISO
- Glrb (glycine receptor, beta): contributes to, IBA; IEA; ISO; ISS PMID:8717357 | enables, IEA; ISO
- Glra3 (glycine receptor, alpha 3): enables, IDA PMID:2176214; IDA PMID:23895467; IEA; ISO
